# tRNA wobble base cytosine methylation

Organism: Canis lupus familiaris
Source: Gene Ontology annotations
Aspect: biological process
Evidence codes: IBA biological aspect of ancestor; IEA electronic annotation

The process in which the base of cytosine at position 34 in the anticodon of a tRNA is post-transcriptionally methylated at the C5 position.

Genes annotated directly (2):
- NSUN2 (NOP2/Sun RNA methyltransferase 2): involved in, IBA
- NSUN3 (NOP2/Sun RNA methyltransferase 3): involved in, IBA; IEA

Identifier: GO:0002127
Synonyms: wobble position m5C biosynthesis
Parent terms: is a tRNA wobble cytosine modification; is a tRNA C5-cytosine methylation
